# GFI1 (growth factor independent 1 transcriptional repressor)

Organism: Homo sapiens
Source: LncTarD

Positively regulated targets (1):
- TMEM238L (transmembrane protein 238 like): Hepatocellular carcinoma, cell migration(+);cell invasion(+); PMID 33489916
